PMC3445701 F7
Homo sapiens, Enrichr library PFOCR Pathways 2023

Study: PMC3445701
Set type: genes read from a pathway figure of a published paper
Resource: https://pfocr.wikipathways.org/

Genes (15):
APP CASP9 SNCA ATF6 CASP3 CASP12 NCSTN BAD GSK3B LPL BID IDE CASP7 FADD TNF
